Organism: Homo sapiens
Source: Enrichr library Jensen DISEASES
Set type: genes associated with a disease
Resource: http://diseases.jensenlab.org/

Genes (17):
WRN, FAM111B, CEP43, TOP3A, ERCC2, UBR2, BLM, MCM10, DDX11, BRIP1, YJU2B, ERCC3, ENOSF1, RECQL, HNRNPAB, RECQL5, CDC45

Set: Rothmund-Thomson syndrome
